# primary ciliary dyskinesia 47 and lissencephaly

Organism: Rattus norvegicus
Source: Rat Genome Database disease ontology annotations
Evidence codes: ISO sequence orthology

A primary ciliary dyskinesia characterized by onset of recurrent respiratory infections and respiratory dysfunction caused by defective mucociliary clearance in early childhood and neurologic features, such as impaired intellectual development and central hypotonia, associated with structural brain abnormalities, most notably lissencephaly and thin or absent corpus callosum, that has material basis in homozygous mutation in the TP73 gene on chromosome 1p36. Situs abnormalities have not been reported.

Genes annotated directly (1):
- Tp73 (tumor protein p73): ISO from OMIM; ISO from ClinVar PMID:25741868

Identifier: DOID:0070760
Synonyms: CILD47; Primary Ciliary Dyskinesia 47; primary ciliary dyskinesia-47 and lissencephaly
Parent terms: is a lissencephaly; is a autosomal recessive disease; is a primary ciliary dyskinesia
